# Williams-Beuren syndrome

Organism: Drosophila melanogaster
Source: Alliance of Genome Resources disease annotations
Evidence codes: IEA electronic annotation

A syndrome that is characterized by mild to moderate intellectual disability, a broad forehead, a short nose with a broad tip, full cheeks, and a wide mouth with full lips and difficulty with visual-spatial tasks and has material basis in hemizygous deletion of 1.5 to 1.8 Mb on chromosome 7q11.23.

Associated genes (15):
- CG10903 (uncharacterized protein): implicated via orthology, IEA based on BUD23 (Hsa)
- CG11035 (uncharacterized protein): implicated via orthology, IEA based on DNAJC30 (Hsa)
- CG3862 (uncharacterized protein): implicated via orthology, IEA based on RCC1L (Hsa)
- CG8545 (uncharacterized protein): implicated via orthology, IEA based on nsun-1 (Cel)
- CLIP-190 (Cytoplasmic linker protein 190): implicated via orthology, IEA based on Clip2 (Mmu)
- dlg1 (discs large 1): implicated via orthology, IEA based on Dlg4 (Mmu)
- eIF4H1 (eukaryotic translation initiation factor 4H1): implicated via orthology, IEA based on EIF4H (Hsa), Eif4h (Mmu)
- eIF4H2 (eukaryotic translation initiation factor 4H2): implicated via orthology, IEA based on EIF4H (Hsa), Eif4h (Mmu)
- fz3 (frizzled 3): implicated via orthology, IEA based on fzd9b (Dre)
- LIMK1 (LIM domain kinase 1): implicated, CEA (S{}LIMK1<agn-ts3>) PMID:25093112; CEA (S{}LIMK1<agn-ts3>) PMID:34595370 | implicated via orthology, IEA based on Limk1 (Mmu)
- Nsun5 (Nop2/Sun-like domain containing protein 5): implicated via orthology, IEA based on nsun-5 (Cel)
- RfC3 (Replication factor C subunit 3): implicated via orthology, IEA based on rfc5 (Dre)
- RfC4 (Replication factor C subunit 4): implicated via orthology, IEA based on rfc2 (Dre)
- shu (shutdown): implicated via orthology, IEA based on FKBP6 (Hsa)
- Src42A (Src oncogene at 42A): implicated via orthology, IEA based on Src (Mmu)

Identifier: DOID:1928
Synonyms: Beuren syndrome; chromosome 7q11.23 deletion syndrome; chromosome 7q11.23 deletion syndrome, 1.5- to 1.8-MB; Fanconi Schlesinger syndrome; hypercalcemia-supravalvar aortic stenoses; hypercalcemia supravalvar aortic stenosis
Parent terms: is a autosomal dominant disease; is a chromosomal deletion syndrome; is a intellectual disability; is a supravalvular aortic stenosis
